autosomal recessive intellectual developmental disorder 38
Xenopus tropicalis, Alliance of Genome Resources disease annotations

An autosomal recessive intellectual developmental disorder that has material basis in homozygous mutation in the HERC2 gene on chromosome 15q13.

Identifier: DOID:0081203
Synonyms: developmental delay with autism spectrum disorder and gait instability; mental retardation, autosomal recessive 38; MRT38
Parent terms: is a autosomal recessive intellectual developmental disorder
Evidence codes: IEA electronic annotation

Associated genes (1):
- herc2 (HECT and RLD domain containing E3 ubiquitin protein ligase 2): implicated via orthology, IEA based on HERC2 (Hsa)
